cardiac interstitium
Mus musculus, Alliance of Genome Resources curated wild-type expression

Identifier: EMAPA:36646
Parent terms: part of heart
Aspect: anatomical structure

Genes expressed here (8):
- Mir125b-2 (microRNA 125b-2): (TS28, RNA in situ) PMID:21643937
- Flna (filamin, alpha): (TS28, immunohistochemistry) PMID:20549728; (TS25, immunohistochemistry) PMID:20549728
- Postn (periostin, osteoblast specific factor): (TS28, immunohistochemistry) PMID:25389758
- Mir125b-1 (microRNA 125b-1): (TS28, RNA in situ) PMID:21643937
- Vim (vimentin): (TS28, immunohistochemistry) PMID:31289197
- Tcf21 (transcription factor 21): (TS25, knock-in reporter) PMID:22687751
- S100a4 (S100 calcium binding protein A4): (TS28, immunohistochemistry) PMID:27721024
- Epor (erythropoietin receptor): (TS27, immunohistochemistry) PMID:24806289; (TS28, immunohistochemistry) PMID:24806289
